negative regulation of intracellular steroid hormone receptor signaling pathway
Gallus gallus, Gene Ontology annotations

Any process that stops, prevents, or reduces the frequency, rate or extent of the activity of any intracellular steroid hormone receptor signaling pathway.

Identifier: GO:0033144
Parent terms: is a regulation of intracellular steroid hormone receptor signaling pathway; is a negative regulation of intracellular signal transduction
Regulates: negatively regulates nuclear receptor-mediated steroid hormone signaling pathway
Child terms with annotated genes: negative regulation of intracellular estrogen receptor signaling pathway (6); negative regulation of androgen receptor signaling pathway (10); negative regulation of nuclear receptor-mediated glucocorticoid signaling pathway (2)
Aspect: biological process
Evidence codes: IEA electronic annotation

Genes annotated directly (1):
- CALR (calreticulin): involved in, IEA

Further genes annotated to more specific terms (18):
- BRCA1 (BRCA1 DNA repair associated)
- CDK12 (cyclin dependent kinase 12)
- CLOCK (clock circadian regulator)
- CNOT1 (CCR4-NOT transcription complex subunit 1)
- CNOT9 (CCR4-NOT transcription complex subunit 9)
- CRY2 (cryptochrome circadian regulator 2)
- DAB2 (DAB adaptor protein 2)
- FOXP1 (forkhead box P1)
- HDAC1 (histone deacetylase 1)
- HEYL (hes related family bHLH transcription factor with YRPW motif like)
- NCOR1 (nuclear receptor corepressor 1)
- NCOR2 (nuclear receptor corepressor 2)
- SFRP1 (secreted frizzled related protein 1)
- SIRT1 (sirtuin 1)
- SMARCA4 (SWI/SNF related, matrix associated, actin dependent regulator of chromatin, subfamily a, member 4)
- TCF7L2 (transcription factor 7-like 2 (T-cell specific, HMG-box))
- VPS18 (VPS18 core subunit of CORVET and HOPS complexes)
- ZNF366 (zinc finger protein 366)
